GO term: FAD transmembrane transporter activity
Species: Arabidopsis thaliana
Database: Gene Ontology annotations
Description: Enables the directed movement of flavin-adenine dinucleotide (FAD) from one side of a membrane to the other. FAD forms the coenzyme of the prosthetic group of various flavoprotein oxidoreductase enzymes, in which it functions as an electron acceptor by being reversibly converted to its reduced form.
Identifier: GO:0015230
Synonyms: flavin adenine dinucleotide transmembrane transporter activity; flavin-adenine dinucleotide transmembrane transporter activity
Parent terms: is a nucleotide transmembrane transporter activity
Aspect: molecular function
Evidence codes: IBA biological aspect of ancestor

Genes annotated directly (1):
- FOLT1 (folate transporter 1): enables, IBA
